RAG1 (Homo sapiens): relations recorded in MSigDB transcription factor motif sets

RAG1 has its expression controlled by CBFA2T2; CBFA2T3; MAFG; NFE2L1; REPIN1; RUNX1; TCF3.